Organism: Macaca mulatta
Source: Gene Ontology annotations
Aspect: biological process
Evidence codes: IEA electronic annotation

Genes annotated directly: involved in, IEA (6):
TMBIM6, PTBP1, ANGEL2, RPS13, PTBP3, PTBP2

Further genes annotated to more specific terms (10):
RBM20, SRSF9, C1QBP, SRSF7, SAP18, SRSF6, SRSF10, PCBP4, SRSF4, U2AF2

GO term: negative regulation of RNA splicing
Any process that stops, prevents, or reduces the frequency, rate or extent of RNA splicing.
Identifier: GO:0033119
Parent terms: is a negative regulation of gene expression; is a regulation of RNA splicing
Regulates: negatively regulates RNA splicing
Child terms with annotated genes: negative regulation of mRNA splicing, via spliceosome (11)
